Gene list: Metabolism of xenobiotics by cytochrome P450
Species: Danio rerio
Database: FishEnrichr library KEGG 2019
Set type: genes taking part in a curated pathway

Genes (37):
- adh5 (alcohol dehydrogenase 5)
- akr7a3 (aldo-keto reductase family 7, member A3 (aflatoxin aldehyde reductase))
- aldh1a3 (aldehyde dehydrogenase 1 family, member A3)
- aldh3b1 (aldehyde dehydrogenase 3 family, member B1)
- aldh3b4 (aldehyde dehydrogenase 3 family, member B4)
- cbr1 (carbonyl reductase 1)
- cbr1l (carbonyl reductase 1-like)
- cyp1a (cytochrome P450, family 1, subfamily A)
- cyp1b1 (cytochrome P450 family 1 subfamily B member 1)
- dhdh.1 (dihydrodiol dehydrogenase, tandem duplicate 1)
- dhdh.2 (dihydrodiol dehydrogenase, tandem duplicate 2)
- ephx1 (epoxide hydrolase 1, microsomal (xenobiotic))
- gsta.1 (glutathione S-transferase, alpha tandem duplicate 1)
- gsta.2 (glutathione S-transferase, alpha tandem duplicate 2)
- gstk1 (glutathione S-transferase kappa 1)
- gstm.1 (glutathione S-transferase mu, tandem duplicate 1)
- gstm.2 (glutathione S-transferase mu tandem duplicate 2)
- gstm.3 (glutathione S-transferase mu tandem duplicate 3)
- gsto1 (glutathione S-transferase omega 1)
- gsto2 (glutathione S-transferase omega 2)
- gstp1.1 (glutathione S-transferase pi 1.1)
- gstp1.2 (glutathione S-transferase pi 1.2)
- gstr (glutathione S-transferase rho)
- gstt1a (glutathione S-transferase theta 1a)
- gstt1b (glutathione S-transferase theta 1b)
- gstt2 (glutathione S-transferase theta 2)
- hsd11b1lb (hydroxysteroid 11-beta dehydrogenase 1 like b)
- mgst1.1 (microsomal glutathione S-transferase 1.1)
- mgst1.2 (microsomal glutathione S-transferase 1.2)
- mgst2 (microsomal glutathione S-transferase 2)
- mgst3a (microsomal glutathione S-transferase 3a)
- mgst3b (microsomal glutathione S-transferase 3b)
- ugt1a1 (UDP glucuronosyltransferase 1 family, polypeptide A1)
- ugt1ab (UDP glucuronosyltransferase 1 family a, b)
- ugt2a1 (UDP glucuronosyltransferase 2 family, polypeptide A1)
- ugt2a2 (UDP glucuronosyltransferase 2 family, polypeptide A2)
- ugt5g1 (UDP glucuronosyltransferase 5 family, polypeptide G1)
